Drosophila C virus strain EB: curated Gene Ontology annotations
Source: UniProt-GOA
Evidence codes: IDA direct assay

lncRNA binding (molecular function, GO:0106222)
- ORF1 (Replicase polyprotein): enables, IDA (has input FB:FBgn0287633) PMID:31917956

host cell cytosol (cellular component, GO:0044164)
- ORF1: is active in, IDA PMID:31917956

host cell nucleus (cellular component, GO:0042025)
- ORF1: is active in, IDA PMID:31917956
